# GOBP_REGULATION_OF_NON_CANONICAL_NF_KAPPAB_SIGNAL_TRANSDUCTION

Organism: Homo sapiens
Source: MSigDB 2026.2.Hs, GO biological process

regulation of non-canonical NF-kappaB signal transduction

Members (101):
- ACTN4 (actinin alpha 4)
- ADGRG3 (adhesion G protein-coupled receptor G3)
- ADIPOR1 (adiponectin receptor 1)
- ADISSP (adipose secreted signaling protein)
- AGER (advanced glycosylation end-product specific receptor)
- AGO1 (argonaute RISC component 1)
- AGO3 (argonaute RISC catalytic component 3)
- AKIP1 (A-kinase interacting protein 1)
- APP (amyloid beta precursor protein)
- BCL3 (BCL3 transcription coactivator)
- BMP7 (bone morphogenetic protein 7)
- C1QTNF3 (C1q and TNF related 3)
- C1QTNF4 (C1q and TNF related 4)
- CCL19 (C-C motif chemokine ligand 19)
- CCN3 (cellular communication network factor 3)
- CD27 (CD27 molecule)
- CD86 (CD86 molecule)
- CPNE1 (copine 1)
- CYLD (CYLD lysine 63 deubiquitinase)
- DAB2IP (DAB2 interacting protein)
- DDX3X (DEAD-box helicase 3 X-linked)
- EDA (ectodysplasin A)
- EDN1 (endothelin 1)
- EIF2AK2 (eukaryotic translation initiation factor 2 alpha kinase 2)
- FOXJ1 (forkhead box J1)
- HAVCR2 (hepatitis A virus cellular receptor 2)
- HDAC7 (histone deacetylase 7)
- HMGB1 (high mobility group box 1)
- IFI35 (interferon induced protein 35)
- IL12B (interleukin 12B)
- IL18 (interleukin 18)
- IL18R1 (interleukin 18 receptor 1)
- IL1B (interleukin 1 beta)
- IL23A (interleukin 23 subunit alpha)
- LAPTM5 (lysosomal protein transmembrane 5)
- LGALS9 (galectin 9)
- LRRC19 (leucine rich repeat containing 19)
- MAP3K7 (mitogen-activated protein kinase kinase kinase 7)
- MIR132 (microRNA 132)
- MIR149 (microRNA 149)
- MIR15B (microRNA 15b)
- MIR182 (microRNA 182)
- MIR204 (microRNA 204)
- MIR21 (microRNA 21)
- MIR223 (microRNA 223)
- MIR27B (microRNA 27b)
- MIR29B1 (microRNA 29b-1)
- MIR508 (microRNA 508)
- MIR766 (microRNA 766)
- MIR9-1 (microRNA 9-1)
- MKRN2 (makorin ring finger protein 2)
- NDUFC2 (NADH:ubiquinone oxidoreductase subunit C2)
- NFKBIA (NFKB inhibitor alpha)
- NLRC3 (NLR family CARD domain containing 3)
- NLRP12 (NLR family pyrin domain containing 12)
- NLRP2 (NLR family pyrin domain containing 2)
- NLRP3 (NLR family pyrin domain containing 3)
- NMI (N-myc and STAT interactor)
- NOD1 (nucleotide binding oligomerization domain containing 1)
- NOD2 (nucleotide binding oligomerization domain containing 2)
- NOL3 (nucleolar protein 3)
- NR3C2 (nuclear receptor subfamily 3 group C member 2)
- PDCD4 (programmed cell death 4)
- PHB1 (prohibitin 1)
- PHB2 (prohibitin 2)
- PPM1A (protein phosphatase, Mg2+/Mn2+ dependent 1A)
- PPM1B (protein phosphatase, Mg2+/Mn2+ dependent 1B)
- PTPN22 (protein tyrosine phosphatase non-receptor type 22)
- PYCARD (PYD and CARD domain containing)
- PYDC2 (pyrin domain containing 2)
- RASSF2 (Ras association domain family member 2)
- RBCK1 (RANBP2-type and C3HC4-type zinc finger containing 1)
- RELA (RELA proto-oncogene, NF-kB subunit)
- RHOA (ras homolog family member A)
- RIPK1 (receptor interacting serine/threonine kinase 1)
- RPS3 (ribosomal protein S3)
- SASH1 (SAM and SH3 domain containing 1)
- SHARPIN (SHANK associated RH domain interactor)
- SPHK1 (sphingosine kinase 1)
- SPI1 (Spi-1 proto-oncogene)
- TCIM (transcriptional and immune response regulator)
- TNF (tumor necrosis factor)
- TNFRSF11A (TNF receptor superfamily member 11a)
- TNFSF11 (TNF superfamily member 11)
- TNFSF14 (TNF superfamily member 14)
- TRAF1 (TNF receptor associated factor 1)
- TREM2 (triggering receptor expressed on myeloid cells 2)
- TRIM15 (tripartite motif containing 15)
- TRIM21 (tripartite motif containing 21)
- TRIM26 (tripartite motif containing 26)
- TRIM40 (tripartite motif containing 40)
- TRIM44 (TRIM family member 44)
- TRIM55 (tripartite motif containing 55)
- TRIM56 (tripartite motif containing 56)
- TRIM60 (tripartite motif containing 60)
- TRIP6 (thyroid hormone receptor interactor 6)
- UACA (uveal autoantigen with coiled-coil domains and ankyrin repeats)
- UXT (ubiquitously expressed prefoldin like chaperone)
- VCP (valosin containing protein)
- ZC3H12A (zinc finger CCCH-type containing 12A)
- ZNF268 (zinc finger protein 268)

Exact source: GO:1901222
